Organism: Schizosaccharomyces pombe
Source: Gene Ontology annotations
Aspect: biological process
Evidence codes: ISO sequence orthology

Genes annotated directly (2):
- ipp1 (inorganic pyrophosphatase): involved in, ISO
- SPOM_SPBC32F12.07C (MARCH family ubiquitin-protein ligase E3): involved in, ISO

GO term: positive regulation of mitochondrial fission
Any process that increases the rate, frequency or extent of mitochondrial fission. Mitochondrial fission is the division of a mitochondrion within a cell to form two or more separate mitochondrial compartments.
Identifier: GO:0090141
Synonyms: positive regulation of mitochondrial division
Parent terms: is a positive regulation of organelle organization; is a positive regulation of developmental process; is a regulation of mitochondrial fission
Regulates: positively regulates mitochondrial fission
